# mouth

Organism: Danio rerio
Source: ZFIN single-gene phenotypes, by affected structure or process
Aspect: zebrafish anatomy

Genes whose perturbation gives this phenotype (57):
- atg13 (ATG13 autophagy related 13 homolog (S. cerevisiae)): (movement quality) atg13<fci500/fci500> ZDB-PUB-211029-5
- aurkb (aurora kinase B): (protruding) aurkb<hi1045Tg/+>; aurkb<p63cd/+> (AB) ZDB-PUB-090629-17
- cdc6 (cell division cycle 6 homolog (S. cerevisiae)): (morphology) cdc6<tsu21cd/tsu21cd> ZDB-PUB-171007-1
- cfdp1 (chromatin remodeling protein CFDP1): (shape) AB + MO1-cfdp1 ZDB-PUB-171107-6
- chrna1 (cholinergic receptor nicotinic alpha 1 subunit): (quality) chrna1<tk48d/tk48d> ZDB-PUB-060503-2; (morphology) chrna1<tk48d/tk48d> ZDB-PUB-970210-34
- chst6 (carbohydrate sulfotransferase 6): (protruding) chst6<ibg3/ibg3> (AB) ZDB-PUB-241207-2; (open) chst6<ibg3/ibg3> (AB) ZDB-PUB-241207-2; (open) chst6<ibg2/ibg2> (AB) ZDB-PUB-241207-2
- col11a2 (collagen, type XI, alpha 2): (movement quality) col11a2<sa18324/sa18324> ZDB-PUB-180927-4; (absent) WT + MO1-col11a2 ZDB-PUB-090731-13
- cyp26b1 (cytochrome P450 family 26 subfamily B member 1): (decreased size) WT + MO3-cyp26b1 ZDB-PUB-070711-40
- ddx11 (DEAD/H-box helicase 11): (decreased position) WT + MO1-ddx11 ZDB-PUB-150620-6; (protruding) WT + MO1-ddx11 ZDB-PUB-150620-6; (decreased position) WT + MO2-ddx11 ZDB-PUB-150620-6; 1 more
- edn1 (endothelin 1): (concave 3-D shape) edn1<tf216b/tf216b> ZDB-PUB-970210-30; (quality) edn1<tf216b/tf216b> ZDB-PUB-060503-2
- ext2 (exostosin glycosyltransferase 2): (quality) ext2<to79c/to79c> ZDB-PUB-060503-2; (quality) ext2<tw25e/tw25e> ZDB-PUB-060503-2; (quality) ext2<to273b/to273b> ZDB-PUB-060503-2; 1 more
- extl3 (exostosin like glycosyltransferase 3): (quality) extl3<tm70g/tm70g> ZDB-PUB-060503-2; (quality) extl3<tw24/tw24> ZDB-PUB-060503-2; (quality) extl3<tp67z/tp67z> ZDB-PUB-060503-2; 5 more
- f2r (coagulation factor II thrombin receptor): (structure) AB + MO1-f2r ZDB-PUB-120807-40
- faf1 (Fas associated factor 1): (open) WT + MO1-faf1 + MO5-tp53 ZDB-PUB-110214-3; (open) WT + MO2-faf1 ZDB-PUB-110214-3; (open) WT + MO2-faf1 + MO5-tp53 ZDB-PUB-110214-3; 1 more
- fosab (Fos proto-oncogene, AP-1 transcription factor subunit b): (shape) WT + CRISPR1-fosab + CRISPR2-fosab ZDB-PUB-230904-62; (shape) WT + MO2-fosab ZDB-PUB-230904-62
- foxe1 (forkhead box E1): (mislocalised posteriorly) WT + MO1-foxe1 ZDB-PUB-090616-16
- foxi1 (forkhead box i1): (structure) foxi1<em1/em1> ZDB-PUB-030606-1
- frzb (frizzled related protein): (decreased width) WT + MO3-frzb ZDB-PUB-130710-93
- furina (furin, paired basic amino acid cleaving enzyme a): (open) furina<tg419/tg419> ZDB-PUB-060517-6; (open) furina<b963/b963> ZDB-PUB-060517-6; (concave 3-D shape) furina<td204e/td204e> ZDB-PUB-970210-30; 3 more
- fzd7a (frizzled class receptor 7a): (decreased width) WT + MO2-fzd7a ZDB-PUB-130710-93
- get: (quality) get<ty111/ty111> ZDB-PUB-060503-2
- grhl3 (grainyhead like transcription factor 3): (malformed) WT + MO2-grhl3 ZDB-PUB-140611-1
- hen: (quality) hen<tu248/tu248> ZDB-PUB-060503-2
- hot: (quality) hot<tl20b/tl20b> ZDB-PUB-060503-2; (quality) hot<tv49b/tv49b> ZDB-PUB-060503-2; (quality) hot<tq213d/tq213d> ZDB-PUB-060503-2; 7 more
- kng1 (kininogen 1): (atretic) WT + MO2-kng1 ZDB-PUB-140722-17
- lln: (quality) lln<cm19> ZDB-PUB-060503-2
- mef2ca (myocyte enhancer factor 2ca): (concave 3-D shape) mef2ca<tn213/tn213> ZDB-PUB-970210-30
- mia3 (MIA SH3 domain ER export factor 3): (decreased length) mia3<mw92/mw92> ZDB-PUB-210114-16
- myo1ha (myosin IHa): (open) TU + MO1-myo1ha ZDB-PUB-180710-16
- myo1hb (myosin IHb): (open) TU + MO1-myo1hb ZDB-PUB-180710-16
- neurog1 (neurogenin 1): (open) neurog1<hi1059Tg/hi1059Tg> ZDB-PUB-040708-1; (quality) neurog1<hi1059Tg> ZDB-PUB-060503-2
- nkx3-2 (NK3 homeobox 2): (open) el10Tg/+ + MO1-nkx3-2 ZDB-PUB-210120-15; (open) nkx3-2<ua5011/ua5011> (AB) ZDB-PUB-200613-5; (open) nkx3-2<el802/el802> ZDB-PUB-210120-15; 2 more
- nr0b1 (nuclear receptor subfamily 0, group B, member 1): (prominent) WT + MO1-nr0b1 ZDB-PUB-060724-6
- olfm2a (olfactomedin 2a): (malformed) WT + MO2-olfm2a ZDB-PUB-071129-2
- panx3 (pannexin 3): (open) WT + MO1-panx3 + MO4-tp53 ZDB-PUB-150718-4
- pel: (quality) pel<m202> (AB) ZDB-PUB-060503-2; (quality) pel<m207> (AB) ZDB-PUB-060503-2
- pitx2 (paired-like homeodomain 2): (open) WT + MO4-pitx2 ZDB-PUB-120207-8
- plcb3 (phospholipase C, beta 3 (phosphatidylinositol-specific)): (quality) plcb3<tg203e/tg203e> ZDB-PUB-060503-2; (concave 3-D shape) plcb3<tg203e/tg203e> ZDB-PUB-970210-30; (open) plcb3<th210/th210> (AB) ZDB-PUB-070210-22; 2 more
- prkcz (protein kinase C, zeta): (position) prkcz<dmh19/+> ZDB-PUB-170825-12
- ret (ret proto-oncogene receptor tyrosine kinase): (closed) ret<hu2846/hu2846> ZDB-PUB-110517-3
- rpl11 (ribosomal protein L11): (absent) rpl11<hi3820bTg/hi3820bTg> ZDB-PUB-171212-7
- smad5 (SMAD family member 5): (quality) smad5<m169/m169> (AB) ZDB-PUB-060503-2
- spl: (quality) spl<m636> (AB) ZDB-PUB-060503-2
- stat3 (signal transducer and activator of transcription 3 (acute-phase response factor)): (open) stat3<zf3574/zf3574> (AB) ZDB-PUB-220801-3
- tbx1 (T-box transcription factor 1): (closure incomplete) tbx1<tu285/tu285> ZDB-PUB-001017-2; (mislocalised posteriorly) tbx1<tu285/tu285> ZDB-PUB-001017-2; (closure incomplete) tbx1<tm208/tm208> ZDB-PUB-001017-2; 2 more
- tfap2a (transcription factor AP-2 alpha): (superior side decreased distribution) tfap2a<ts213/ts213>; y1Tg (AB) ZDB-PUB-231209-3; (medial region decreased distribution) tfap2a<ts213/ts213>; y1Tg (AB) ZDB-PUB-231209-3; (quality) tfap2a<ts213/ts213> ZDB-PUB-060503-2
- tgfb3 (transforming growth factor, beta 3): (ventrally rotated head) SING + MO1-tgfb3 + MO2-tgfb3 ZDB-PUB-100427-5; (ventrally rotated head) SING + MO2-tgfb3 ZDB-PUB-100427-5; (ventrally rotated head) SING + MO1-tgfb3 ZDB-PUB-100427-5; 1 more
- twist2 (twist2): (open) twist2<zf3421/+> (AB) ZDB-PUB-201208-19
- unm_tf214f: (quality) unm_tf214f<tf214f> ZDB-PUB-060503-2
- unm_tl236x: (quality) unm_tl236x<tl236x> (TU) ZDB-PUB-060503-2
- unm_tq235b: (mislocalised posteriorly) unm_tq235b<tq235b/tq235b> ZDB-PUB-970210-29
- unm_tr206c: (quality) unm_tr206c<tr206c> ZDB-PUB-060503-2; (open) unm_tr206c<tr206c/tr206c> ZDB-PUB-970210-30
- unm_tx224: (quality) unm_tx224<tx224> ZDB-PUB-060503-2
- unm_ty118a: (quality) unm_ty118a<ty118a> ZDB-PUB-060503-2
- wnt5b (wingless-type MMTV integration site family, member 5b): (quality) wnt5b<ta98/ta98> ZDB-PUB-060503-2; (quality) wnt5b<ti265/ti265> ZDB-PUB-060503-2; (quality) wnt5b<te1c/te1c> ZDB-PUB-060503-2; 3 more
- zc4h2 (zinc finger, C4H2 domain containing): (open) zc4h2<ck035a/ck035a> ZDB-PUB-150610-4
- zhi: (quality) zhi<m315> (AB) ZDB-PUB-060503-2

Further genes annotated to more specific terms (2):
- pdgfra (platelet-derived growth factor receptor, alpha polypeptide)
- zfp36l2 (ZFP36 like 2 zinc finger CCCH-type)

Identifier: ZFA:0000547
Parent terms: is a anatomical entity; is a surface structure; part of digestive system; part of oral region
Child terms with annotated genes: lip (2)
